# Restrictive Cardiomyopathy

Organism: Homo sapiens
Source: Enrichr library GeDiPNet 2023
Set type: genes associated with a disease
Resource: http://gedipnet.bicnirrh.res.in/

Genes (20):
- TNNI3 (troponin I3, cardiac type)
- KIF20A (kinesin family member 20A)
- JAG1 (jagged canonical Notch ligand 1)
- ENPP1 (ectonucleotide pyrophosphatase/phosphodiesterase 1)
- XYLT2 (xylosyltransferase 2)
- TNNT2 (troponin T2, cardiac type)
- MYPN (myopalladin)
- MYL3 (myosin light chain 3)
- XYLT1 (xylosyltransferase 1)
- SPTA1 (spectrin alpha, erythrocytic 1)
- MYH7 (myosin heavy chain 7)
- SLC4A1 (solute carrier family 4 member 1 (Diego blood group))
- PIGT (phosphatidylinositol glycan anchor biosynthesis class T)
- TMEM87B (transmembrane protein 87B)
- FLNC (filamin C)
- PDGFRA (platelet derived growth factor receptor alpha)
- ANK1 (ankyrin 1)
- SPTB (spectrin beta, erythrocytic)
- EPB42 (erythrocyte membrane protein band 4.2)
- ABCC6 (ATP binding cassette subfamily C member 6)
